optic stalk
Danio rerio, ZFIN single-gene phenotypes, by affected structure or process

Portion of tissue that provides a pathway for axon migration from the retina.   The cells of the optic stalk later differentiate into glial cells of the optic  nerve.

Identifier: ZFA:0000137
Synonyms: optic stalks
Parent terms: is a anatomical entity; is a portion of tissue; part of diencephalon
Aspect: zebrafish anatomy

Genes whose perturbation gives this phenotype (22):
- nr2f1b (nuclear receptor subfamily 2, group F, member 1b): (decreased amount) nr2f1b<sud22/sud22> ZDB-PUB-240124-11
- atxn7 (ataxin 7): (increased distribution) AB + MO1-atxn7 ZDB-PUB-181118-11
- lama1 (laminin subunit alpha 1): (increased diameter) lama1<uw1/uw1> ZDB-PUB-160625-6
- kif3b (kinesin family member 3B): (morphology) AB/TU + MO1-kif3b ZDB-PUB-090424-25
- nr2f1a (nuclear receptor subfamily 2, group F, member 1a): (decreased amount) nr2f1a<sud21/sud21> ZDB-PUB-240124-11
- ptch2 (patched 2): (increased size) ptch2<tc294z/tc294z> ZDB-PUB-080519-2; (cell migration process quality) ptch2<tc294z/tc294z> ZDB-PUB-181020-5; (mislocalised) ptch2<tc294z/tc294z> ZDB-PUB-080519-2; 4 more
- wnt11f2 (wnt 11, family member 2): (increased thickness) wnt11f2<tx226/tx226> ZDB-PUB-970210-16; (fused with optic stalk) wnt11f2<tx226/tx226> ZDB-PUB-970210-16; (fused with optic stalk) wnt11f2<tz216/tz216> ZDB-PUB-970210-16; 1 more
- zic1 (zic family member 1 (odd-paired homolog, Drosophila)): (malformed) WT + MO4-zic1 ZDB-PUB-090622-3
- chd5 (chromodomain helicase DNA binding protein 5): (increased amount) WT + MO2-chd5 ZDB-PUB-150621-4
- smo (smoothened, frizzled class receptor): (physical object quality) smo<b641/b641> (AB) ZDB-PUB-010927-3
- rerea (arginine-glutamic acid dipeptide (RE) repeats a): (increased thickness) rerea<tb210/tb210> (AB/TL) ZDB-PUB-221229-4; (increased distribution) AB/TL + MO1-rerea ZDB-PUB-221229-4; (increased distribution) rerea<tb210/tb210> (AB/TL) ZDB-PUB-221229-4; 1 more
- apc (APC regulator of WNT signaling pathway): (morphology) apc<zf134/zf134> ZDB-PUB-090319-17
- foxl2a (forkhead box L2a): (decreased amount) foxl2a<ihb172/ihb172> (AB) ZDB-PUB-221108-13
- tdgf1 (teratocarcinoma-derived growth factor 1): (morphology) tdgf1<tz257/tz257> ZDB-PUB-970210-12
- epdr1 (ependymin related 1): (decreased amount) epdr1<uy220Tg/uy220Tg> ZDB-PUB-161013-9
- mab21l2 (mab-21-like 2): (cell death increased occurrence) mab21l2<au10/au10> (AB) ZDB-PUB-190501-7
- fut8a (fucosyltransferase 8a (alpha (1,6) fucosyltransferase)): (decreased length) AB + MO1-fut8a ZDB-PUB-101115-20; (increased thickness) AB + MO1-fut8a ZDB-PUB-101115-20
- lmo4la (LIM domain only 4-like a): (increased size) WT + MO2-lmo4a + MO3-lmo4a ZDB-PUB-070820-2
- aus: (increased size) aus<t294> ZDB-PUB-990507-9
- chsy1 (chondroitin sulfate synthase 1): (morphology) WT + MO1-chsy1 + MO3-chsy1 ZDB-PUB-101209-19
- cdh11 (cadherin 11, type 2, OB-cadherin (osteoblast)): (decreased size) WT + MO1-cdh11 ZDB-PUB-120117-23; (shape) WT + MO1-cdh11 ZDB-PUB-120117-23
- apobb.1 (apolipoprotein Bb, tandem duplicate 1): (increased thickness) AB + MO2-apobb.1 ZDB-PUB-101115-20; (decreased length) AB + MO2-apobb.1 ZDB-PUB-101115-20; (decreased length) AB + MO1-apobb.1 ZDB-PUB-101115-20; 1 more
